microRNA: hsa-miR-4745-5p
Species: Homo sapiens
Database: DIANA-TarBase v9

Targets supported by PAR-CLIP (615):
AAGAB, ABCD3, ABI1, ACAP2, ACIN1, ACTL6A, ACTR1A, ADAM22, ADCY7, ADK, ADNP2, ADPRHL1, AFF1, AGO3, AHCYL1, AIDA, AKAP11, ALMS1, AMBRA1, ANAPC11, ANAPC13, ANAPC7, ANKRD17, ANKRD40, ANKRD52,
ANLN, AP1G1, AP5M1, APTX, AQP3, ARF3, ARHGAP1, ARHGAP5, ARID1B, ARID2, ARL4C, ARL5B, ARNT, ASH1L, ATAD5, ATM, ATMIN, ATP2A2, ATP2C1, ATP5MJ, ATXN10, AVL9, B3GALNT2, BACH1, BAZ1B,
BAZ2A, BBS10, BCAR3, BCL2L2, BCLAF3, BCORL1, BHLHE22, BIRC6, BLOC1S6, BLTP2, BNC2, BRAF, BRD10, BRD4, BTBD3, BTBD7, BZW2, C20orf96, C5orf24, C6orf120, C8orf76, CA13, CALCRL, CAMSAP2, CAND1,
CAPN15, CAPZA1, CAPZA2, CARM1, CASP3, CASP7, CBL, CBLL1, CCAR2, CCNG1, CCNT1, CCNT2, CCT6A, CD46, CDC42SE2, CDC6, CDC73, CDCA2, CDK2AP1, CDKN1A, CDKN1B, CENPQ, CERS6, CGGBP1, CHAC2,
CHD3, CHD6, CHD9, CHIC1, CHP1, CHST15, CHUK, CIAO2A, CLASP1, CLIC5, CLIP1, CLOCK, CLTA, CLTC, CNNM2, CNOT1, CNOT4, CNOT9, COX5B, COXFA4, CPSF6, CREBBP, CREBRF, CSDE1, CSTPP1,
CTSC, CUL3, CUL9, CUX1, CYTH1, DARS1, DCAF5, DCLRE1A, DCLRE1C, DCTN4, DDX3X, DDX46, DDX49, DENND4A, DEPDC1, DFFA, DGKH, DHTKD1, DICER1, DIS3, DMD, DNAH6, DNAJC13, DNAJC24, DOCK11,
DPH5, DSC3, DSCC1, DUSP11, DUSP16, DUSP28, DUSP7, DVL3, ECD, EDRF1, EFCAB7, EFR3A, EHD4, EI24, EIF2AK1, ELF1, ELK4, ELMO2, EMC2, EP300, EPB41, EPS15, ERC1, ERCC4, ERI3,
ESF1, ESS2, ETFDH, ETV3, ETV6, EXD2, EXOC2, EXOC8, EXOSC3, EYA1, EYA3, FADS1, FAM177A1, FAM222B, FAM50A, FASTKD1, FBN1, FBXO42, FDX1, FEM1B, FER, FHIP2A, FLI1, FLVCR1, FNDC3B,
FOCAD, FOXK1, FOXN3, FOXP1, FZD1, FZD6, G2E3, GAN, GOLGA1, GOLPH3L, GOPC, GORASP2, GPR180, GSK3B, GSPT2, GTF3C6, GTPBP10, GTPBP2, HASPIN, HAT1, HIP1, HMGXB4, HNRNPUL1, HS6ST3, HSPH1,
IFT56, INSIG1, INTS6, IPMK, IPO7, IQSEC1, ITFG1, ITGAL, ITPRIP, ITSN2, IVNS1ABP, JAK1, JMY, JUNB, KARS1, KAT2A, KBTBD2, KCNA3, KCTD7, KHDC4, KIAA1328, KIF5B, KIFBP, KLF9, KLHL24,
KLHL5, KNL1, KNTC1, KPNA5, KPNA6, KRABD2, KRAS, KTI12, KYAT3, LAMC2, LATS1, LCOR, LILRB1, LIMA1, LOC128125822, LRRC58, LRRC59, LTN1, MACF1, MAGED2, MAML1, MANEAL, MAP3K1, MAP7D1, MAPDA,
MCC, MDGA2, MDH2, MDM2, ME2, MED1, MED13L, MED6, MEF2D, MESD, METAP1D, MEX3C, MFF, MFN2, MGAT5, MIDN, MKRN1, MOB4, MRM1, MSANTD4, MSI2, MSL2, MT-ND4, MTPN, MTREX,
MTRR, MVP, MXD1, MXD4, MYCBP2, MYO1D, N4BP2L2, NAA25, NAA50, NAP1L2, NAP1L4, NBR1, NCAPD2, NCAPH, NCDN, NCK1, NCOA3, NDRG3, NDUFA12, NDUFA5, NDUFAF3, NDUFAF4, NEDD4L, NEK7, NFAT5,
NFIA, NFXL1, NHLRC2, NKRF, NKTR, NOTCH2, NPAT, NR1D2, NR6A1, NREP, NSD3, NUCLEOLIN, NUP153, NUP205, NUP98, OGFRL1, ORC3, ORMDL1, OSBPL8, OST4, OTUD4, OXR1, PABPC4, PAFAH1B1, PAK2,
PANK3, PAPOLA, PATL1, PCBP1, PCCB, PCDH10, PCDH17, PCGF2, PCNX1, PDCD4, PDE7A, PDLIM5, PEX13, PHF1, PHF6, PHLDB2, PI4KB, PIAS1, PIGB, PIGG, PIKFYVE, PIP4K2A, PKIA, PLAG1, PLPP3,
PNISR, PNMA1, PNP, POGLUT3, POLDIP2, POLR3D, POM121L2, POPDC1, PPIL4, PPP1R15B, PPP4R1, PPP4R3A, PPWD1, PRC1, PRDM4, PRDX3, PRIM2, PRKAR2B, PRKCD, PRMT5, PRR14L, PRRC1, PRRC2C, PSIP1, PSMA2,
PSMA5, PSME3, PSME4, PSMG2, PTPRC, PUM1, PURB, PYGO2, QARS1, QRSL1, QSER1, RAB11FIP2, RAB2A, RAB35, RAB5B, RAD23B, RALGAPA1, RALGAPB, RANBP6, RANGAP1, RAP2A, RBM12, RBM25, RBM26, RBX1,
RETREG3, REV3L, RFWD3, RGL2, RNF111, RNF157, RNF19A, RNF213, RNF216, RORA, RORB, RP2, RPL31, RPS29, RRM2B, RSBN1, RTF1, SAMD9, SART3, SBDS, SC5D, SCAP, SCD5, SCYL2, SEC61A1,
SENP1, SEPTIN7, SERBP1, SERTAD2, SETD6, SETX, SF3A1, SF3B1, SH3GLB1, SH3PXD2A, SHC1, SHMT2, SIK2, SINHCAF, SKA1, SKP2, SLC25A6, SLC35F2, SLC39A10, SLK, SMAD2, SMARCC1, SMC2, SMC6, SMG1,
SMG7, SMIM15, SMNDC1, SNAP23, SNRPA1, SNX14, SON, SOWAHC, SPATS2L, SPCS3, SREBF2, SRPRA, SRRM2, SRSF4, ST7, STAT6, STRN3, STYX, SUN1, SUSD6, SYT11, TANC2, TAOK1, TCF3, TET2,
TFAM, TFB1M, TFDP2, TFG, TFRC, TG, THOC2, TIGAR, TIPARP, TIRAP, TMEM135, TMEM192, TMEM248, TMEM33, TMEM39A, TNKS2, TNPO1, TNPO2, TNRC6A, TNRC6B, TNRC6C, TOB2, TPD52, TRAFD1, TRIB1,
TRIM22, TRIM33, TRPM7, TTC1, TTF2, TWF1, TYW5, UBE2A, UBE2Q1, UBE2T, UBE2W, UBE2Z, UBN2, UBXN2A, UHMK1, UQCC2, USF3, USP15, USP46, USP48, VAMP3, VCPIP1, VEZF1, VIM, VIRMA,
VTA1, WDFY1, WDHD1, WDR44, WDR75, WEE1, WNK1, WTAP, YIPF5, YTHDC1, ZBTB10, ZBTB20, ZBTB5, ZBTB6, ZC3HAV1, ZDHHC20, ZFAND5, ZFP1, ZFP28, ZFP36L1, ZFR, ZFX, ZFY, ZKSCAN1, ZKSCAN5,
ZNF121, ZNF124, ZNF184, ZNF213, ZNF224, ZNF24, ZNF254, ZNF257, ZNF266, ZNF267, ZNF320, ZNF326, ZNF33A, ZNF347, ZNF37A, ZNF420, ZNF429, ZNF43, ZNF451, ZNF460, ZNF506, ZNF548, ZNF562, ZNF567, ZNF583,
ZNF606, ZNF609, ZNF638, ZNF654, ZNF678, ZNF680, ZNF706, ZNF708, ZNF780A, ZNF791, ZNF850, ZNF883, ZNF99, ZP4, ZWINT
